PMC3507642-1471-2164-13-355-S4.xlsx-direct AR-repression Cmpd30-UP-HUGO
Homo sapiens, Enrichr library Rummagene signatures

Study: PMC3507642
Set type: gene sets mined from supplementary tables of open-access papers
Resource: https://rummagene.com/

Labelled up (290):
NTNG2, JMJD1C, CREBRF, CDRT4, SLC35D2, BLTP1, SOCS2, IGFBP7, ADAMTSL1, TRAF3IP2, MTARC2, CDC37L1, SGSM1, CEMIP, FBXL4, RUNX2, SRR, SCGN, FYCO1, SCRN2, MID1, THSD4, BDH2, NSMCE1, CLMN,
SIDT2, AQP3, TNFSF10, KCTD16, SYTL2, MICAL2, CDCA7L, ITPR1, PDE4B, NMNAT2, SLC6A4, TSPYL5, FAM117B, GRAMD2B, SLC1A1, BAIAP2L1, FRAS1, TOX, ARHGEF3, APH1B, RIMS1, LSM11, OLFM4, TRIM52, RAMP1,
DEAF1, RASL10B, OSBPL1A, LEPR, STON1-GTF2A1L, ITGB8, ITSN1, BAMBI, HSD17B14, BMX, IRF2BP2, CCNO, LYPD6B, GPER1, VEGFA, EPHX2, MAFF, SMAD9, FYN, KCNG1, LHX6, ATOH8, PTP4A3, TSC22D3, CPT1A,
HABP2, CHST12, TTR, SCARB2, MBOAT1, LRP10, FAM234B, PTGR3, SSPN, BEND7, YAP1, DEGS2, PKIG, NIPAL3, LGALS8, NAV2, MR1, MAP2K5, APOLD1, PPP1R3C, SLC4A4, ARHGAP24, SLC39A11, HOXC9, ABCG1,
QSOX1, LGALS3, TMEM42, SAMD4A, FBXO32, SHISA2, RGS4, GSTK1, FOXN3, IGSF3, FAM135A, KCNMB2, TSPAN5, OAT, PSD3, SLC18B1, SERP1, MAB21L3, NTM, BCAS1, HAGHL, IFT43, NET1, TTLL6, TFF1,
SLC16A10, CCDC9B, NUDT13, SPTBN4, LDLRAD4, SH3YL1, CAT, CHMP1B, KCNQ1, FXYD5, BLNK, HOXA2, TERF2, REXO2, WDR7, CYTH3, EFNA1, AUH, HOPX, KALRN, MAP1LC3A, PAPSS1, ERO1B, SC5D, NMT2,
SCGB2A1, ITGB5, RAD52, UCP2, CFAP300, SNUPN, AMN1, GJA3, EIF4E3, MRPL10, RFFL, ATP8B2, RCBTB1, IFT80, RPH3AL, SLC9B2, ZBTB26, ALDH3B2, SNX1, ARHGAP6, ACOX2, SORL1, ACSL5, DAZAP2, MBD5,
BCL11A, SOS2, ATXN7L1, DUSP2, WASHC3, R3HDM2, TCIM, BHLHE41, SCGB2A2, SNX24, ATM, TRIB1, TGFB3, SYT7, PACRGL, DCLK1, IQCH, SLC2A12, HSPG2, PARD3B, VSTM2A, TMEM230, APLN, DDIT4, RSPH1,
TBC1D1, KLF7, FHIT, VAMP4, MTURN, TMEM106B, USP48, CSRNP3, TLCD4, GLIPR1, P4HA3, TAL2, ADPRM, TMC5, SNED1, TMEM45B, PEX6, PPIL6, ULK2, CPQ, DNAJC4, EHF, DUSP4, SAT1, MPST,
TGM4, TRIM45, FREM2, ASB9, ADCY2, STPG1, COBL, MYLK, RAB11FIP1, ACKR3, CALD1, ITPRIP, DMKN, ACAD8, DNAH5, GALC, SULT2B1, BRAF, MCC, TTYH2, POU2AF2, HMGCS2, PCMTD1, ABCC5, IMPACT,
DOCK2, ADORA2B, ATXN3, PRKCA, ID3, TSHZ1, CPLX2, NRXN1, WNK4, CEP126, TM7SF2, KLF9, NIPSNAP1, NHSL3, FHL1, ANK2, ST6GALNAC5, ZNF638, TMEM80, KREMEN1, HPGD, NFAT5, MAP7D2, STON1, ACE,
CRYL1, DGAT2, LAPTM4B, CA12, ERP27, PSD4, TSPAN12, SLC2A10, TPM4, ID2, NCAM1, HBP1, LRRC28, MAML2, PIGL
